Gene set: PMC4552880 F2
Species: Homo sapiens
Database: Enrichr library PFOCR Pathways 2023
Study: PMC4552880
Set type: genes read from a pathway figure of a published paper
Resource: https://pfocr.wikipathways.org/

Genes (11):
- THBS1 (thrombospondin 1)
- FST (follistatin)
- IFNG (interferon gamma)
- C6 (complement C6)
- SP1 (Sp1 transcription factor)
- BAMBI (BMP and activin membrane bound inhibitor)
- BMPR2 (bone morphogenetic protein receptor type 2)
- SMAD4 (SMAD family member 4)
- SMAD3 (SMAD family member 3)
- NODAL (nodal growth differentiation factor)
- SMAD2 (SMAD family member 2)
